Organism: Homo sapiens
Source: MSigDB 2026.2.Hs, GO biological process

Members (212):
TSHR, PAK1, TMF1, WBP2, SCGB2A1, LBH, GPER1, TRIP4, PAQR8, ZNF366, RNF14, CRHR1, CNOT2, VDR, RXRG, CNOT1, DNAAF4, BRCA1, NCOA4, SSTR1, SFRP1, LATS1, PRMT2, CRHR2, TRIM68,
KLF2, SRC, PPARGC1B, NR2C1, CARM1, FSHR, UBE3A, PLPP1, PPARD, EZH2, THRA, CSNK2B, ADIPOR1, PIAS2, PARP1, IL23R, ISL1, VPS18, LATS2, EFCAB6, NR1H3, ESRRA, UBA5, NCOA3, HDAC2,
MED1, DEFA1B, LANCL2, GTF2H1, EGLN2, SSTR5, AGRP, RARA, CTBP2, DDX54, PPARG, APPL2, AKR1C3, NKX3-1, OSTN, PGRMC2, PPARA, PAQR7, ACTN4, UBR5, FOXH1, UFM1, SSTR2, SAFB, PPP5C,
PADI2, GNAQ, ZBTB7A, NR5A2, RBFOX2, KANK2, VPS11, TBX1, NR3C1, ASXL1, SSTR3, TRIM16, PIM1, DEFA3, PDE3A, STRN3, NCOA1, PAGR1, GHR, PRKAA2, CRY2, OR51E2, RARB, DDX5, CGA,
HDAC1, ADIPOQ, NR1H2, PHB1, CST11, USP26, EP300, SP100, CYP26B1, DHRS3, LMO3, PARK7, FOXA1, CRHBP, YWHAH, LHB, SAFB2, CRY1, THRB, ASIP, PRLR, BMAL1, C1orf116, SNAI2, RARG,
FOXP1, CDK12, MN1, ADIPOR2, NR5A1, CNOT9, CLOCK, ESRRB, SCGB2A2, DAB2, UFL1, ESRRG, SNW1, TCF21, DDRGK1, POU4F2, GHSR, CYP26A1, CCDC62, RNF6, TADA3, CYP24A1, SIRT1, PER1, CALCOCO1,
HEYL, RXRA, ESR2, NCOR1, PGR, KMT2D, PKN1, PRL, CGB3, HDAC6, RXFP2, CYP26C1, PRAME, CALR, NODAL, ZDHHC7, PMEPA1, TRH, DDX17, NR1D1, MIR208A, TSHB, NCOR2, AR, NR2E3,
NR2E1, KDM4C, DEFA1, PTH, SMARCA4, KDM5D, NR0B1, TCF7L2, NEDD4, SRARP, UFSP2, NR3C2, KDM1A, JAK2, DAXX, SSTR4, TP63, SST, HMGA2, RHOXF1, NR1D2, ZMIZ1, TAF1, CYP27B1, NR4A3,
APPL1, RELA, TRERF1, RWDD1, PTF1A, ABHD2, LHCGR, GHRL, RXRB, KDM3A, RXFP1, ESR1

Gene set: GOBP_HORMONE_MEDIATED_SIGNALING_PATHWAY
hormone-mediated signaling pathway
Exact source: GO:0009755
